Set: TG(24:1(15Z)/20:4(5Z,8Z,11Z,14Z)/18:4(6Z,9Z,12Z,15Z))
Species: Homo sapiens
Database: Harmonizome dataset HMDB Metabolites of Enzymes
Link: http://www.hmdb.ca/metabolites/HMDB52231
Set type: metabolite
Association: protein-metabolite associations by manual literature curation
Measurement: association by literature curation

Genes (34):
- APOA1 (apolipoprotein A1)
- APOA4 (apolipoprotein A4)
- APOA5 (apolipoprotein A5)
- APOB (apolipoprotein B)
- APOC3 (apolipoprotein C3)
- APOE (apolipoprotein E)
- CD36 (CD36 molecule (CD36 blood group))
- CEL (carboxyl ester lipase)
- CES1 (carboxylesterase 1)
- CETP (cholesteryl ester transfer protein)
- CPT1A (carnitine palmitoyltransferase 1A)
- CPT1B (carnitine palmitoyltransferase 1B)
- CPT2 (carnitine palmitoyltransferase 2)
- DGAT1 (diacylglycerol O-acyltransferase 1)
- DGAT2 (diacylglycerol O-acyltransferase 2)
- LIPA (lipase A, lysosomal acid type)
- LIPC (lipase C, hepatic type)
- LIPE (lipase E, hormone sensitive type)
- LIPF (lipase F, gastric type)
- LIPG (lipase G, endothelial type)
- LPL (lipoprotein lipase)
- MGLL (monoglyceride lipase)
- MOGAT1 (monoacylglycerol O-acyltransferase 1)
- MOGAT2 (monoacylglycerol O-acyltransferase 2)
- MOGAT3 (monoacylglycerol O-acyltransferase 3)
- MTTP (microsomal triglyceride transfer protein)
- P4HB (prolyl 4-hydroxylase subunit beta)
- PLB1 (phospholipase B1)
- PNLIP (pancreatic lipase)
- PNLIPRP1 (pancreatic lipase related protein 1)
- PNLIPRP2 (pancreatic lipase related protein 2 (gene/pseudogene))
- PNPLA3 (patatin like domain 3, 1-acylglycerol-3-phosphate O-acyltransferase)
- PNPLA4 (patatin like domain 4, phospholipase and triacylglycerol lipase)
- SLC27A1 (solute carrier family 27 member 1)
